# CG6654 (uncharacterized protein)

Organism: Drosophila melanogaster
Source: GTRD 18.06
Method: at least one ChIP-seq meta-cluster of the factor in the promoter, -1000 to +100 bp from the transcription start site

Bound genes (440):
CG10628, Pyroxd1, aph-1, asRNA:CR44512, Pal1, Tb, lncRNA:CR46036, PIG-F, AcCoAS, asRNA:CR45682, Boot, CG5767, Mcad, Cp190, TRAM, GstE13, HP1D3csd, Atf3, mRpS10, Tcs5, CG8788, Task6, CHMP2B, aru, CG42268,
snoRNA:U49:66Db, klar, CIA30, MFS10, Nup37, mRpL24, pigs, Tsp42El, lin-52, out, lncRNA:CR31840, ImpE3, MFS18, Coq4, Pu, lncRNA:CR45595, Hex-A, larp, snoRNA:Me28S-A982a, LanA, Stt3A, l(2)gd1, CG9399, lncRNA:CR45284, gro,
CG8034, CG17834, elav, Trc8, mor, Vps33B, lncRNA:CR44749, RpLP2, U2af50, Fer1HCH, Ank2, fray, CG3748, CG4829, pre-mod(mdg4)-Y, CG12194, fok, CG5611, Fbw5, pre-mod(mdg4)-W, org-1, CG14434, CG34459, CG4297, Sema1b,
CG45064, CG32176, CG17778, Myo31DF, CG6094, amon, RpL31, SrpRbeta, CG10413, CG2258, pes, Snx21, gammaTub23C, CG10467, CG7632, Argk1, nej, mlt, CG32022, wrd, sdt, Fkbp14, Rdh1, Rnb, CG11382,
so, CG31798, moody, asRNA:CR46005, betaggt-I, HmgZ, lncRNA:CR42794, CG13501, chif, Arl1, SLIRP2, CG3437, CG10903, Polr2F, tank, Eogt, Hexo2, Src64B, CG7120, Dolk, Nelf-E, CG4338, CG32061, Fer2LCH, lncRNA:CR44867,
CG4586, pre-mod(mdg4)-AB, asRNA:CR44996, sgll, RpL41, pre-mod(mdg4)-C, CG42671, Sox14, mars, Reps, Kank, CG9004, CG12316, ph-d, Pex11ab, CG15025, CG10602, Ssl1, CG13921, RpL14, Hmt4-20, Rtnl1, Fhos, qless, Chro,
OtopLa, CG10147, eIF1, Mtl, bves, Trmt6, E23, ZnT63C, CG32767, FBgn0265180, PIG-Q, CG8079, Hsp83, snoRNA:Or-aca5, CG7601, PAN3, mRpL41, Ufd1, Gmppa, veil, CG14135, Tina-1, CG17896, CG11151, Btk,
Uhg4, sofe, brm, snoRNA:Or-CD11c, Drice, RpS4, FBgn0028336, Rme-8, RpL32, CG13502, CG14762, ics, CG8132, CG1635, CG3552, CG13016, nrv3, Lpin, CG8419, CG43064, CG9338, CG15771, Golgin97, CG13531, ph-p,
CG1888, ScpX, lncRNA:CR31044, SLC5A11, CG43867, CG5953, CBP, MED15, Hpf1, CG1907, frc, asRNA:CR43964, CG1142, Ac13E, CG6511, CG3009, Bulli, Mkk4, CG5196, Rrp1, mRpL32, CG31886, dnc, jar, mtgo,
mRpS23, Tpi, snoRNA:U49:66Da, l(1)G0320, Sarm, Setd3, Ing5, Kmn2, CG2930, CG17075, Syx4, Pdrg1, snoRNA:Psi28S-2949, lncRNA:CR32660, lncRNA:CR44281, Glyp, Apc, CG42536, RluA-1, CG7943, Art3, asRNA:CR44429, sea, CG15093, Lon,
CG8861, Tektin-C, Msp300, hay, chn, Tsp5D, CG14968, CG34005, mir-9378, CG7694, CG12929, Ptpmeg2, ApepP, PNPase, Lamtor3, CG9471, pre-mod(mdg4)-E, CG30015, FBgn0259234, CG42535, Elp6, CG31638, CG2865, bbx, CG32243,
pico, Esyt2, Reph, yin, Adck1, asRNA:CR46082, CG10660, CG10165, CG43293, RasGAP1, spidey, dpr14, CG17294, pre-mod(mdg4)-X, RpL23, CG7849, lilli, Dus2, CG1578, Fem-1, tzn, lncRNA:CR45321, lncRNA:CR45668, CG31915, eIF2Bbeta,
Trp1, CG31431, Mad, CG44286, for, CG17544, Eip63E, Obp99b, alc, bowl, Act5C, Eglp1, Cftr, lncRNA:CR44966, ASPP, FBgn0265191, lectin-28C, CG9743, CG45065, Lmpt, CG11357, RpS10b, Ten-a, NaCP60E, Git,
sp3, RpS27, Ugalt, RpL23A, Dus3, RpL28, CG3698, SkpA, Keap1, snoRNA:Or-CD11b, P5CDh1, Fur1, Pldn, CG11857, osp, loj, CenG1A, Ent2, CG32115, CG17597, cpo, JMJD4, Gapdh2, CG34001, lncRNA:CR45643,
Phf7, CG7099, gce, spg, eEF1gamma, Chchd2, FBgn0086031, CG1946, RpL24, Mppe, Dic1, pre-mod(mdg4)-V, CG1607, CG34056, cnn, snoRNA:Or-CD11a, FBgn0039177, pre-mod(mdg4)-AE, ND-ASHI, tmod, Tob, CG2186, lncRNA:CR44726, fws, CG5757,
snoRNA:Psi28S-3327a, Alg3, mtd, Toll-7, D19B, CG14965, CG15279, CG2698, scaRNA:MeU5-C46, Hsp27, mRpL23, CG2993, CG18549, IM18, RpS5a, CG31808, Phf5a, CG11309, RpL34b, CG42327, Dpit47, l(2)k09848, CG14100, InR, CG4286,
Gdap2, CG8675, CG5098, pre-mod(mdg4)-AD, CG10747, Vinc, prage, Elp2, CG8320, Gprk2, rdgC, brk, CG13631, pre-mod(mdg4)-U, CAH3, Gem3, lncRNA:CR42657, RpS28b, Dys, mrt, CG5386, CG9147, CG31174, lncRNA:CR44810, Dh31-R,
CG4496, CG13390, snoRNA:Me28S-G3255a, mir-4981, CG10332, jp, sgg, pds5, lncRNA:CR45650, px, CG17375, Fbxl4, RpL22, CG31789, CG13018
